YKT6 (Homo sapiens): relations recorded in curated interaction databases

YKT6 interacts with AARSD1 (IntAct/BioGRID) [PMID 28514442, 33961781]; ACBD5 (BioGRID) [PMID 34079125]; ACE2 (BioGRID) [PMID 34709727]; AFDN (BioGRID) [PMID 34079125]; AKAP1 (BioGRID) [PMID 34079125]; ANKFY1 (BioGRID) [PMID 34079125]; ARF6 (BioGRID) [PMID 34079125, 35844135]; ARL1 (BioGRID) [PMID 35844135]; ARL10 (BioGRID) [PMID 35844135]; ARL14 (BioGRID) [PMID 35844135]; ARL16 (BioGRID) [PMID 33961781]; ARL4C (BioGRID) [PMID 35844135]; ARL6IP6 (IntAct/BioGRID) [PMID 26186194, 28514442, 33961781]; ATG9A (BioGRID) [PMID 34369648]; ATP2A1 (BioGRID) [PMID 34079125]; B3GAT1 (BioGRID) [PMID 34079125]; BAG3 (BioGRID) [PMID 23824909]; BCAP31 (BioGRID) [PMID 34079125]; BET1 (IntAct/BioGRID) [PMID 29568061, 33961781]; BET1L (BioGRID/HPRD) [PMID 11927603, 12388752]; C11orf52 (BioGRID) [PMID 34079125]; C11orf54 (BioGRID) [PMID 26344197]; C1QL1 (IntAct/BioGRID) [PMID 28514442, 33961781]; C9orf78 (BioGRID) [PMID 35241646]; CANX (IntAct/BioGRID) [PMID 29568061].
YKT6 interacts with CAV1 (BioGRID) [PMID 34079125]; CCDC6 (BioGRID) [PMID 35384245]; CDC42 (BioGRID) [PMID 31871319]; CDH1 (BioGRID) [PMID 25468996]; CDKN1B (BioGRID) [PMID 33961781]; CENPM (BioGRID) [PMID 33961781]; CFTR (IntAct) [PMID 36012204]; CHRNA9 (IntAct/BioGRID) [PMID 26186194, 28514442, 33961781]; CKAP4 (BioGRID) [PMID 34079125]; CLDN4 (BioGRID) [PMID 36237976]; CLTA (BioGRID) [PMID 34079125]; CNN3 (BioGRID) [PMID 26344197]; COX14 (IntAct/BioGRID) [PMID 29568061]; COX8A (BioGRID) [PMID 34079125]; CRIP1 (BioGRID) [PMID 26344197]; CRYZ (BioGRID) [PMID 26344197]; CTNNA1 (BioGRID) [PMID 37381005]; CXADR (BioGRID) [PMID 34079125]; CYP2C9 (BioGRID) [PMID 34079125]; DBI (BioGRID) [PMID 26344197]; DCAF15 (BioGRID) [PMID 31452512]; DERL1 (BioGRID) [PMID 34079125]; DHFR2 (BioGRID) [PMID 34079125]; DIABLO (BioGRID) [PMID 32877691]; DIRAS3 (BioGRID) [PMID 34079125].
YKT6 interacts with DNAJC1 (BioGRID) [PMID 33957083]; DNAJC16 (BioGRID) [PMID 33957083]; DNAJC25 (BioGRID) [PMID 33957083]; DNAJC5 (BioGRID) [PMID 33957083]; EBAG9 (BioGRID) [PMID 34079125]; ELOVL5 (BioGRID) [PMID 34079125]; EMD (BioGRID) [PMID 34079125]; EPHA7 (IntAct/BioGRID) [PMID 35384245]; EPHA8 (IntAct/BioGRID) [PMID 35384245]; EPHB2 (IntAct/BioGRID) [PMID 35384245]; ERGIC1 (BioGRID) [PMID 34079125]; ERGIC2 (BioGRID) [PMID 34079125]; ETFA (BioGRID) [PMID 26344197]; EXD2 (BioGRID) [PMID 32877691]; EZH2 (BioGRID) [PMID 27634302]; EZR (BioGRID) [PMID 34079125]; FGFR1 (IntAct/BioGRID) [PMID 35384245]; FGFR4 (IntAct/BioGRID) [PMID 35384245]; FHIP2A (IntAct) [PMID 34882091]; FHIP2B (IntAct) [PMID 34882091]; FIS1 (BioGRID) [PMID 32877691]; FKBP1A (BioGRID) [PMID 26344197]; FKBP3 (BioGRID) [PMID 31536960]; FKBP8 (BioGRID) [PMID 32877691]; FLOT1 (BioGRID) [PMID 34079125].
YKT6 interacts with FNTA (BioGRID) [PMID 33961781]; FNTB (IntAct/BioGRID) [PMID 26186194, 28514442, 33961781]; GJA1 (BioGRID) [PMID 34079125]; GJD3 (BioGRID) [PMID 34079125]; GOSR1 (BioGRID/HPRD) [PMID 11927603, 12388752]; GOT1 (BioGRID) [PMID 26344197]; GPM6A (BioGRID) [PMID 33961781]; GSX1 (BioGRID) [PMID 33961781]; HAX1 (BioGRID) [PMID 32877691]; HMGA1 (IntAct/BioGRID) [PMID 30021884]; HNF4A (BIND) [PMID 14988562]; HNRNPH1 (BioGRID) [PMID 17643375, 26760575]; HRAS (IntAct/BioGRID) [PMID 30194290, 30442766]; HSCB (IntAct/BioGRID) [PMID 28380382]; HSD17B11 (BioGRID) [PMID 34079125]; HSD3B7 (BioGRID) [PMID 34079125]; HSPA1A (BioGRID) [PMID 32687490]; HSPA1B (BioGRID) [PMID 32687490]; HSPA7 (BioGRID) [PMID 32687490]; HSPA8 (BioGRID) [PMID 32687490]; HSPA9 (IntAct/BioGRID) [PMID 25416956]; IFITM1 (BioGRID) [PMID 34709727]; IFITM3 (BioGRID) [PMID 34709727]; IGF1R (IntAct/BioGRID) [PMID 35384245]; INSR (IntAct/BioGRID) [PMID 35384245].
YKT6 interacts with KRAS (IntAct/BioGRID) [PMID 30194290, 30442766, 34079125]; LAMP1 (IntAct/BioGRID) [PMID 29568061, 34079125]; LAMP2 (BioGRID) [PMID 34079125]; LAMP3 (BioGRID) [PMID 34079125]; LAMTOR1 (BioGRID) [PMID 34079125]; LMAN1 (BioGRID) [PMID 34079125]; LMNA (IntAct/BioGRID) [PMID 22412018, 29568061, 34079125]; LMNB1 (BioGRID) [PMID 34079125]; LNPK (BioGRID) [PMID 34079125]; LRRC59 (BioGRID) [PMID 34079125]; LRRK2 (IntAct) [PMID 31046837]; LYN (BioGRID) [PMID 34079125]; MAPT (IntAct) [PMID 35063084]; MARCHF5 (BioGRID) [PMID 32877691]; MARCKS (BioGRID) [PMID 34079125]; MAVS (BioGRID) [PMID 32877691]; MDH2 (BioGRID) [PMID 26344197]; MEMO1 (BioGRID) [PMID 26344197]; MFN2 (BioGRID) [PMID 32877691]; MIF (BioGRID) [PMID 26344197]; MPST (BioGRID) [PMID 22939629]; MRPS30 (BioGRID) [PMID 31536960]; MTCH1 (BioGRID) [PMID 32877691]; MTCH2 (BioGRID) [PMID 32877691]; MTNAP1 (BioGRID) [PMID 32877691].
YKT6 interacts with MTX2 (BioGRID) [PMID 32877691]; NAA40 (BioGRID) [PMID 33916271]; NAPA (BioGRID) [PMID 33961781, 35271311]; NAPG (BioGRID) [PMID 33961781]; NRAS (IntAct/BioGRID) [PMID 30194290, 30442766, 30639242]; NTRK3 (IntAct/BioGRID) [PMID 35384245]; NUP155 (BioGRID) [PMID 34079125]; OCIAD1 (BioGRID) [PMID 32877691]; OCLN (BioGRID) [PMID 34079125]; OPA1 (BioGRID) [PMID 32877691]; OTULINL (BioGRID) [PMID 31056421]; PANX1 (BioGRID) [PMID 34079125]; PCM1 (BioGRID) [PMID 35384245]; PCMT1 (BioGRID) [PMID 26344197]; PEBP1 (BioGRID) [PMID 26344197]; PEDS1 (BioGRID) [PMID 26344197]; PEDS1-UBE2V1 (BioGRID) [PMID 26344197]; PEX3 (BioGRID) [PMID 34079125]; PHB2 (BioGRID) [PMID 34079125]; PTAR1 (IntAct/BioGRID) [PMID 28514442, 33961781]; PTBP3 (IntAct) [PMID 22575643]; PTGES3L-AARSD1 (IntAct/BioGRID) [PMID 28514442, 33961781]; PTPN1 (BioGRID) [PMID 32877691]; PXMP2 (BioGRID) [PMID 34079125]; RAB11A (BioGRID) [PMID 34079125, 37232246].
YKT6 interacts with RAB25 (BioGRID) [PMID 37232246]; RAB2A (BioGRID) [PMID 34079125]; RAB35 (BioGRID) [PMID 34079125]; RAB3B (BioGRID) [PMID 34079125]; RAB4A (BioGRID) [PMID 34079125]; RAB5A (BioGRID) [PMID 34079125]; RAB5C (BioGRID) [PMID 34079125]; RAB7A (BioGRID) [PMID 34432599]; RAB9A (BioGRID) [PMID 34079125]; RABGGTA (IntAct/BioGRID) [PMID 28514442, 33961781]; RABGGTB (IntAct/BioGRID) [PMID 26186194, 28514442, 33961781]; RAC1 (BioGRID) [PMID 31871319]; RAC2 (BioGRID) [PMID 31871319]; RAC3 (BioGRID) [PMID 31871319]; REEP5 (BioGRID) [PMID 34079125]; RET (IntAct/BioGRID) [PMID 35384245]; RFK (BioGRID) [PMID 26344197]; RHBDD1 (BioGRID) [PMID 31177093]; RHBDF2 (BioGRID) [PMID 31177093]; RHOA (BioGRID) [PMID 31871319]; RHOB (BioGRID) [PMID 31871319, 34079125]; RHOC (BioGRID) [PMID 31871319]; RHOD (BioGRID) [PMID 31871319]; RHOF (BioGRID) [PMID 31871319]; RHOG (BioGRID) [PMID 31871319].
YKT6 interacts with RHOH (BioGRID) [PMID 31871319]; RHOJ (BioGRID) [PMID 31871319]; RHOQ (BioGRID) [PMID 31871319]; RHOT2 (BioGRID) [PMID 32877691]; RHOU (BioGRID) [PMID 31871319]; RHOV (BioGRID) [PMID 31871319]; RIGI (BioGRID) [PMID 32513696]; RMDN3 (BioGRID) [PMID 32877691]; RND1 (BioGRID) [PMID 31871319]; RND2 (BioGRID) [PMID 31871319]; RND3 (BioGRID) [PMID 31871319]; ROR2 (IntAct/BioGRID) [PMID 35384245]; RPN1 (BioGRID) [PMID 34079125]; RPN2 (BioGRID) [PMID 34079125]; RPS6KA2 (BioGRID) [PMID 31678930]; RTP2 (BioGRID) [PMID 33961781]; SCFD1 (BioGRID) [PMID 35271311]; SEC61B (BioGRID) [PMID 34079125]; SEC62 (BioGRID) [PMID 34079125]; SEC63 (BioGRID) [PMID 33957083]; SLC25A46 (BioGRID) [PMID 32877691]; SNAP29 (BioGRID) [PMID 33961781]; SPR (BioGRID) [PMID 26344197]; SSR1 (BioGRID) [PMID 34079125]; ST7 (BioGRID) [PMID 29395067].
YKT6 interacts with STIM1 (BioGRID) [PMID 34079125]; STIP1 (BioGRID) [PMID 33239621]; STX11 (IntAct/BioGRID) [PMID 28514442, 33961781]; STX12 (IntAct/BioGRID) [PMID 26186194, 28514442, 33961781]; STX3 (IntAct/BioGRID) [PMID 26186194, 28514442, 33961781]; STX5 (BioGRID/HPRD) [PMID 11927603, 12388752, 33961781, 35271311]; STX6 (BioGRID) [PMID 33961781, 34079125]; STX7 (IntAct/BioGRID) [PMID 26186194, 28514442, 33422265, 33961781, 34079125]; STX8 (BioGRID) [PMID 33961781]; SWSAP1 (IntAct) [PMID 31665741]; SYNE3 (BioGRID) [PMID 34079125]; TAGLN (BioGRID) [PMID 26344197]; TAGLN2 (BioGRID) [PMID 26344197]; TAGLN3 (BioGRID) [PMID 26344197]; TAS2R41 (IntAct/BioGRID) [PMID 26186194, 28514442, 33961781]; TCTN2 (IntAct/BioGRID) [PMID 26638075]; TCTN3 (IntAct/BioGRID) [PMID 26638075]; TFRC (BioGRID) [PMID 34709727]; TGOLN2 (IntAct/BioGRID) [PMID 29568061]; TKT (BioGRID) [PMID 26344197]; TMEM17 (IntAct/BioGRID) [PMID 26638075]; TMEM216 (IntAct/BioGRID) [PMID 26638075]; TMPO (BioGRID) [PMID 34079125]; TMT1A (BioGRID) [PMID 34079125]; TOMM20 (IntAct/BioGRID) [PMID 29568061].
YKT6 interacts with TRIM67 (BioGRID) [PMID 36215168]; UBE2V1 (BioGRID) [PMID 26344197]; UFC1 (BioGRID) [PMID 26344197]; USE1 (BioGRID) [PMID 33961781]; USO1 (BioGRID/HPRD) [PMID 11927603]; VAMP5 (BioGRID) [PMID 33961781]; ZDHHC5 (IntAct) [PMID 31402609]; ZFPL1 (BioGRID) [PMID 34079125].